ribosomal large subunit export from nucleus
Rattus norvegicus, Gene Ontology annotations

The directed movement of a ribosomal large subunit from the nucleus into the cytoplasm.

Identifier: GO:0000055
Synonyms: ribosomal large subunit export from cell nucleus; ribosomal large subunit export out of nucleus; ribosomal large subunit transport from nucleus to cytoplasm; ribosomal large subunit-nucleus export
Parent terms: is a ribosomal subunit export from nucleus
Aspect: biological process
Evidence codes: IBA biological aspect of ancestor; IEA electronic annotation; ISO sequence orthology

Genes annotated directly (6):
- Nmd3 (NMD3 ribosome export adaptor): involved in, IBA; ISO
- Npm1 (nucleophosmin 1): acts upstream of or within, ISO | involved in, IBA
- Nup88 (nucleoporin 88): involved in, IEA; IBA
- Ran (RAN, member RAS oncogene family): involved in, IBA; ISO
- Sdad1 (SDA1 domain containing 1): involved in, IEA; IBA
- Xpo1 (exportin 1): involved in, IBA; IEA; ISO

Genes annotated directly: involved in, IBA (4):
- AABR07025089.1
- AABR07055527.1
- Nup160 (nucleoporin 160)
- Rasl2-9 (RAS-like, family 2, locus 9)
